Disease: spermatogenic failure 77
Species: Homo sapiens
Database: Alliance of Genome Resources disease annotations
Description: A spermatogenic failure characterized by extreme oligozoospermia or azoospermia that has material basis in homozygous or compound heterozygous mutation in the FKBP6 gene on chromosome 7q11.23.
Identifier: DOID:0070576
Synonyms: SPGF77
Parent terms: is a autosomal recessive disease; is a spermatogenic failure
Evidence codes: IAGP association of genotype and phenotype

Associated genes (1):
- FKBP6 (FKBP prolyl isomerase family member 6 (inactive)): implicated, IAGP
